# AUUCAAC

Organism: Homo sapiens
Source: miEAA, miRBase Seed family mature

microRNAs (1):
- hsa-miR-4272
